Organism: Homo sapiens
Source: Enrichr library Rummagene signatures
Set type: gene sets mined from supplementary tables of open-access papers
Resource: https://rummagene.com/

Labelled up (453):
A2M, ABI3BP, ACTA2, ACTG2, ADAMTS8, ADAMTSL2, ADGRF5, ADH1A, ADH1B, ADH1C, AEBP1, AGER, AGR3, AIF1, ALOX5, ALOX5AP, ALPL, ANGPTL2, ANTXR1, AOC3, APOC1, APOD, APOH, AQP1, AQP4,
ARHGAP31, ARHGDIB, ARHGEF6, ASPN, ATP13A4, BGN, BICC1, BMP3, BTK, C1QA, C1QB, C1QC, C1R, C1S, C3, C3AR1, C4BPA, C7, CALCRL, CALD1, CAV1, CAVIN1, CAVIN2, CCDC8, CCDC80,
CCL17, CCL18, CCL19, CCL2, CCL21, CCL22, CCL3, CCL3L1, CCL3L3, CCN1, CCN2, CCN5, CCR2, CCR7, CD2, CD207, CD27, CD37, CD4, CD48, CD52, CD53, CD69, CD74, CD79A,
CD79B, CDH11, CEACAM1, CEACAM5, CEACAM6, CEACAM7, CFD, CH25H, CHIT1, CHRDL1, CILP, CILP2, CLDN18, CLEC10A, CLEC3B, CLEC4A, CLIC5, CNN1, COL10A1, COL12A1, COL14A1, COL15A1, COL16A1, COL1A1, COL1A2,
COL3A1, COL5A1, COL5A2, COL6A2, COL6A3, COL8A1, COL8A2, COLEC12, COMP, COX7A1, CPA3, CPVL, CPXM2, CRABP2, CSF1R, CST6, CTHRC1, CTSE, CTSH, CTSK, CX3CL1, CXCL12, CXCL13, CXCL14, CXCL17,
CXCR4, CYBB, CYBRD1, CYP1B1, CYP27A1, CYP4B1, CYS1, DAB2, DCN, DEPP1, DES, DKK3, DMBT1, DOK2, DPP4, DPT, ECM2, EDIL3, EDN1, EDNRA, EFEMP1, ELN, EMILIN1, EVI2A, EVI2B,
F13A1, FABP3, FABP4, FAP, FBLN1, FBLN2, FBLN5, FBN1, FCER1A, FCGBP, FCGR3A, FCGR3B, FCMR, FGF7, FGL2, FHL1, FIBIN, FILIP1L, FMO2, FMO3, FMOD, FN1, FNDC1, FOLR1, FOLR2,
FOLR3, FOSB, FOXF2, FOXQ1, FPR2, FPR3, FRZB, FSTL1, GAS6, GAS7, GGT1, GGT2P, GGT3P, GGTLC1, GGTLC2, GGTLC3, GIMAP4, GIMAP6, GIMAP7, GJA1, GJA5, GLIPR2, GLS, GLT8D2, GMFG,
GPC3, GPNMB, GPR183, GPR34, GUCY1A1, GYPC, GZMK, HBB, HBD, HCK, HEPH, HLA-DMA, HLA-DMB, HLA-DOA, HLA-DOB, HLA-DQA1, HLA-DQA2, HLA-DQB1, HLA-DQB2, HLA-DRA, HLA-DRB1, HLA-DRB3, HLA-DRB4, HLA-DRB5, HMCN1,
HOPX, HPGD, HPGDS, HSD11B1, HSD17B6, HSPB6, HTRA1, HTRA3, ICAM1, IFT57, IGFBP4, IGFBP7, IGLL1, IGLL5, IGSF6, IL33, IL7R, INHBA, INMT, IRAG1, IRF8, ISLR, ISM1, ITGA11, ITGA8,
ITGB2, ITGB6, ITGBL1, ITM2A, JAML, JCHAIN, KCNJ15, KCTD12, KLRB1, LAMA2, LAMP5, LAPTM5, LBH, LCP1, LHFPL6, LMOD1, LOXL1, LRRC15, LRRC17, LRRC32, LRRK2, LRRN4, LSP1, LST1, LTB,
LTBP1, LTBP2, LTF, LUM, LY86, LYZ, MAMDC2, MAOB, MARCO, MATN3, MCEMP1, MEOX2, MFAP2, MFAP4, MGP, MICOS10-NBL1, MMP11, MMP13, MMP2, MMP28, MMP7, MNDA, MOXD1, MPEG1, MRC1,
MRC2, MS4A1, MS4A15, MS4A4A, MS4A4E, MS4A6A, MS4A6E, MS4A7, MSR1, MSRB3, MXRA8, MYH11, MYL9, MYLK, MZB1, NAPSA, NBL1, NCF2, NCF4, NDN, NDNF, NKD2, OGN, OLFML1, OLFML2B,
OLFML3, OLR1, OMD, PCOLCE, PDGFRA, PDGFRB, PDLIM3, PDPN, PEBP4, PID1, PIGR, PLAC9, PLAT, PLEK, PLN, PLXDC2, PLXNC1, PMP22, PODN, POSTN, PPP1R14C, PRELP, PRRX1, PSG1, PSG3,
PSG4, PSG6, PSG7, PSG8, PSG9, PTGDS, PTGER4, PTGIS, PTPN13, PTPRC, PYHIN1, RAI2, RARRES1, RARRES2, RASL12, RASSF2, RCAN2, RGCC, RGL1, RGS1, RNASE1, RNASE6, ROS1, RRAD, S100A4,
S100B, S1PR1, SASH3, SCARF2, SCGB1A1, SCGB3A1, SCGB3A2, SCN7A, SCTR, SDC2, SELENOP, SELL, SELPLG, SERPINF1, SERPING1, SFRP2, SFRP4, SFTA2, SFTPA1, SFTPA2, SFTPB, SFTPC, SFTPD, SGCA, SHISA3,
SLC1A7, SLC34A2, SLC40A1, SLC60A1, SLCO2B1, SLIT2, SLIT3, SLPI, SMOC2, SPARC, SPARCL1, SPI1, SPOCK2, SPON1, SRGN, SSC5D, SSPN, SUSD2, SVEP1, TAGLN, TBX4, TBX5, TCF21, TGFB3, THBS1,
THBS2, THY1, TIMP2, TIPE2, TLR4, TMEM100, TMEM119, TMEM130, TMEM204, TMEM273, TMEM47, TNC, TNFRSF17, TNS1, TPPP3, TPSAB1, TPSB2, TREM2, TUBA1A, TXNIP, TYROBP, VCAM1, VCAN, VEGFD, VSIG4,
WIF1, WNT2, ZCCHC24

Set: PMC9650865-12890 2022 2215 MOESM3 ESM.xlsx-Up-regulation-Unnamed 0
Study: PMC9650865
